Organism: Homo sapiens
Source: CellMarker 2.0
Tissue: Auditory cortex
Condition: normal

Marker genes (1):
- SLC17A7 (solute carrier family 17 member 7): experiment (PMID 32404418)

Cell type: Excitatory neuron, Auditory cortex
Cell Ontology: CL:0008030
Papers: Single-nucleus RNA sequencing of mouse auditory cortex reveals critical period triggers and brakes. Proceedings of the National Academy of Sciences of the United States of America 2020 (PMID 32404418)
